biosynthetic process
Xenopus tropicalis, Gene Ontology annotations

A cellular process consisting of the biochemical pathways by which a living organism synthesizes chemical substances. This typically represents the energy-requiring part of metabolism in which simpler substances are transformed into more complex ones.

Identifier: GO:0009058
Synonyms: anabolism; biosynthesis; synthesis
Parent terms: is a metabolic process
Child terms with annotated genes: urea cycle (4); nitric oxide biosynthetic process (5); acetylcholine biosynthetic process (3); lipid biosynthetic process (321); peptidyl-hypusine biosynthetic process (2); amino acid biosynthetic process (39); macromolecule biosynthetic process (1652); nucleoside triphosphate biosynthetic process (37); deoxyribonucleoside diphosphate biosynthetic process (2); deoxyribonucleotide biosynthetic process (7); amine biosynthetic process (15); carbohydrate biosynthetic process (49); antibiotic biosynthetic process (1); tetrapyrrole biosynthetic process (15); nucleobase-containing compound biosynthetic process (970); modified amino acid biosynthetic process (27); indole-containing compound biosynthetic process (3); hormone biosynthetic process (25); pteridine-containing compound biosynthetic process (18); flavin-containing compound biosynthetic process (2); peptide biosynthetic process (5); metabolic compound salvage (26); sulfur compound biosynthetic process (48); small molecule biosynthetic process (224); secondary metabolite biosynthetic process (9); nucleobase biosynthetic process (14); aldehyde biosynthetic process (3); phenol-containing compound biosynthetic process (14); purine-containing compound biosynthetic process (134); pyridine-containing compound biosynthetic process (17); pyrimidine-containing compound biosynthetic process (29); organophosphate biosynthetic process (317); carbohydrate derivative biosynthetic process (424); primary amino compound biosynthetic process (2); lactone biosynthetic process (2); ether biosynthetic process (3)
Aspect: biological process
Further genes annotated only to more specific terms: 2275
Evidence codes: IBA biological aspect of ancestor

Genes annotated directly (1):
- pm20d1 (peptidase M20 domain containing 1): involved in, IBA
